# Adipogenesis

Organism: Homo sapiens
Source: Harmonizome dataset Reactome Pathways 2024
Set type: pathway
Association: protein-pathway associations from curated pathways
Measurement: association by literature curation

Genes (110):
- MTA3 (metastasis associated 1 family member 3)
- EGR2 (early growth response 2)
- GATAD2A (GATA zinc finger domain containing 2A)
- MED30 (mediator complex subunit 30)
- CIDEA (cell death inducing DFFA like effector a)
- PRDM16 (PR/SET domain 16)
- MED27 (mediator complex subunit 27)
- PLIN1 (perilipin 1)
- MED19 (mediator complex subunit 19)
- FABP4 (fatty acid binding protein 4)
- CDK8 (cyclin dependent kinase 8)
- MED16 (mediator complex subunit 16)
- MED28 (mediator complex subunit 28)
- SREBF2 (sterol regulatory element binding transcription factor 2)
- LEP (leptin)
- EP300 (EP300 lysine acetyltransferase)
- SREBF1 (sterol regulatory element binding transcription factor 1)
- LPL (lipoprotein lipase)
- CCND3 (cyclin D3)
- MED13 (mediator complex subunit 13)
- NR2F2 (nuclear receptor subfamily 2 group F member 2)
- ZNF467 (zinc finger protein 467)
- MED18 (mediator complex subunit 18)
- UCP1 (uncoupling protein 1)
- DIO2 (iodothyronine deiodinase 2)
- CDK4 (cyclin dependent kinase 4)
- SMARCD3 (SWI/SNF related BAF chromatin remodeling complex subunit D3)
- CEBPD (CCAAT enhancer binding protein delta)
- GATAD2B (GATA zinc finger domain containing 2B)
- MBD3 (methyl-CpG binding domain protein 3)
- MED31 (mediator complex subunit 31)
- ZNF423 (zinc finger protein 423)
- PPARA (peroxisome proliferator activated receptor alpha)
- ADIRF (adipogenesis regulatory factor)
- TGS1 (trimethylguanosine synthase 1)
- COX7A1 (cytochrome c oxidase subunit 7A1)
- TBL1X (transducin beta like 1 X-linked)
- RBBP4 (RB binding protein 4, chromatin remodeling factor)
- FAM120B (family with sequence similarity 120 member B)
- CHD3 (chromodomain helicase DNA binding protein 3)
- MED11 (mediator complex subunit 11)
- EBF2 (EBF transcription factor 2)
- MED7 (mediator complex subunit 7)
- WNT1 (Wnt family member 1)
- BMP7 (bone morphogenetic protein 7)
- HDAC1 (histone deacetylase 1)
- MTA1 (metastasis associated 1)
- MED15 (mediator complex subunit 15)
- PPARGC1B (PPARG coactivator 1 beta)
- ANGPTL4 (angiopoietin like 4)
- WNT10B (Wnt family member 10B)
- CREBBP (CREB binding lysine acetyltransferase)
- MED10 (mediator complex subunit 10)
- KLF5 (KLF transcription factor 5)
- CDK19 (cyclin dependent kinase 19)
- TGFB1 (transforming growth factor beta 1)
- MED8 (mediator complex subunit 8)
- MED4 (mediator complex subunit 4)
- PAQR9 (progestin and adipoQ receptor family member 9)
- EBF1 (EBF transcription factor 1)
- MED6 (mediator complex subunit 6)
- ELOVL3 (ELOVL fatty acid elongase 3)
- SLC2A4 (solute carrier family 2 member 4)
- RXRA (retinoid X receptor alpha)
- CCNC (cyclin C)
- MED21 (mediator complex subunit 21)
- MED22 (mediator complex subunit 22)
- NCOA2 (nuclear receptor coactivator 2)
- NFKB1 (nuclear factor kappa B subunit 1)
- MED26 (mediator complex subunit 26)
- NCOA1 (nuclear receptor coactivator 1)
- ADIPOQ (adiponectin, C1Q and collagen domain containing)
- NCOA6 (nuclear receptor coactivator 6)
- CEBPA (CCAAT enhancer binding protein alpha)
- MED13L (mediator complex subunit 13L)
- MED17 (mediator complex subunit 17)
- MED12 (mediator complex subunit 12)
- NCOR2 (nuclear receptor corepressor 2)
- HDAC2 (histone deacetylase 2)
- NCOR1 (nuclear receptor corepressor 1)
- MED25 (mediator complex subunit 25)
- KLF4 (KLF transcription factor 4)
- SMAD1 (SMAD family member 1)
- RELA (RELA proto-oncogene, NF-kB subunit)
- PPARGC1A (PPARG coactivator 1 alpha)
- THRAP3 (thyroid hormone receptor associated protein 3)
- MED23 (mediator complex subunit 23)
- MED1 (mediator complex subunit 1)
- MED29 (mediator complex subunit 29)
- NCOA3 (nuclear receptor coactivator 3)
- PPARG (peroxisome proliferator activated receptor gamma)
- HDAC3 (histone deacetylase 3)
- CHD9 (chromodomain helicase DNA binding protein 9)
- MTA2 (metastasis associated 1 family member 2)
- CARM1 (coactivator associated arginine methyltransferase 1)
- CEBPB (CCAAT enhancer binding protein beta)
- PCK1 (phosphoenolpyruvate carboxykinase 1)
- TNF (tumor necrosis factor)
- CHD4 (chromodomain helicase DNA binding protein 4)
- MED24 (mediator complex subunit 24)
- MED20 (mediator complex subunit 20)
- RBBP7 (RB binding protein 7, chromatin remodeling factor)
- MED14 (mediator complex subunit 14)
- TBL1XR1 (TBL1X/Y related 1)
- SMAD4 (SMAD family member 4)
- HNRNPU (heterogeneous nuclear ribonucleoprotein U)
- HELZ2 (helicase with zinc finger 2)
- ZNF638 (zinc finger protein 638)
- MED9 (mediator complex subunit 9)
- CD36 (CD36 molecule (CD36 blood group))

Link: https://reactome.org/PathwayBrowser/#/R-HSA-9843745
